# ZBTB3 (zinc finger and BTB domain containing 3)

Organism: Homo sapiens
Source: ChEA3 tissue library, hematopoietic
Content: genes co-expressed with the factor in samples of this tissue

Co-expressed genes (300):
AC013268.4, NPAP1P7, AC007064.29, RP11-803A13.1, RP11-1166P10.7, VN1R5, HNF4GP1, RP1-298M8.1, SLC25A36P1, OR52L2P, OR5V1, MRGPRX2, RP11-56H16.1, EXOSC2, RP11-136I13.1, RP5-965K10.3, LIAT1, RAD54L, TAF1C, RP3-407E4.2, HMGB3P8, TYSND1, TRGJP2, MED11, CSNK1A1,
TRIQK, MOGAT3, ANP32CP, TSPAN10, SDCCAG8, H3P38, TPRX1, MILR1, SSTR2, RSPH10B2, GGT6, PDE4C, CIMIP5, RSPH10B, CA5A, TCF23, FKBP4P7, RPS20P2, DRAXIN, CHST6, PGBD5, CCDC27, ZNF843, TFAP4, RP11-382D8.5,
HAP1, BTF3P7, FBLIM1, HES2, PRR11, PLPP2, ZNF793, ARHGEF4, PLA2G4C, NPFFR1, ADAM29, RP11-307A17.2, TACC2, ZNF716, IQANK1, FITM2, PCDHB1, AC008694.2, RP11-43D4.2, SYNPO2L, GJC1, TRGJP1, HAMP, RP5-1163L11.2, RIMS2,
TYRO3, P2RX5-TAX1BP3, CDC42EP3P1, DACT3, CROT, CEACAM5, GTF2IRD1, SLC28A2, PRR27, CTD-2521M24.4, CHST5, DPH3, LYPD5, ACOXL, MOBP, PRSS27, CYP4F8, STMND1, MRPS17P1, PIGR, PRKN, ZNF382, HMGB1P39, ARPIN, AC016712.1,
SLC29A4, GLB1L3, DNAL1, DENND2C, ZNF969P, SHE, CA6, ITIH5, CFAP221, SLC30A2, RPLP0P2, ZNF713, ATP13A4, CYP3A43, CTRC, SLC60A2, RP11-341N2.5, INGX, OPA3, USHBP1, FBXO27, TRPV3, MAS1, SLC1A6, CFAP74,
SLC51A, RPS3AP26, FLJ42102, MYH7B, SULT2A1, VSTM4, BMPR1A, ZBTB8B, SVOP, PTPN3, AC073065.3, PGAM5P1, C2orf80, ODAPH, LGI1, TTC16, CATSPERG, SAMD5, ZNF556, TSLIG3C, RP11-15G8.1, ANKS4B, PCDHGA5, AC110926.4, RP11-286N22.8,
ERC1, SCIN, RNF207, SCRG1, MCMDC2, MYO15A, FGFR2, SLC7A14, ARL2BPP6, MARVELD3, ZNF774, SLC24A2, TRIM65, GTF2IP3, DSG3, RP5-961K14.2, MPLKIP, CPT1C, RBM22P2, NRXN3, ATP6AP1L, MORN3, CCR4, CHDH, TLCD2,
INSYN1, C5AR2, TINCR, CCDC40, CAMK2B, FER1L4, ONECUT3, ASB18, TMEM130, OPRD1, CTD-2192J16.15, ALDH1L1, SH2D3A, INKA2, KCTD19, NPHP1, MAPK8IP2, GSDMB, CCDC198, ZMYM3, DMBT1L1, KSR2, SHH, RP11-484L7.1, PCDHA10,
CEP76, RP11-240B13.2, RP11-617J18.1, MOCS3, TAMM41, PRR19, SCN3B, KIR3DX1, TMEM78, YWHAQP5, RBFOX3, WTIP, PSMD10P2, RP1-296G17.3, Z97634.3, EFCAB12, KLB, EYS, CHRNB4, C3orf70, AC112229.6, RP11-355O1.7, ATP6V0D2, OTUD7B, DENND2A,
STPG1, ZBTB8A, LRRC74B, PROSER3, POPDC1, AP4S1, TMEM52B, MDS2, THEM6, UQCRHL, RILPL1, XKR4, RPS3AP5, HMGB1P8, CLCN2, RAB36, DBP, ASGR1, ZNF19, TMEM213, RP11-69L16.5, KLC3, GSTCD, TIPE3, ADAMTS4,
OLFML1, CX3CL1, SLC44A3-AS1, ZNF554, FUT2, ZDHHC8BP, CAPZA1, GTF2IRD2, AGBL4, C6orf141, RP11-480I12.9, SYP, KB-1980E6.2, SLITRK2, DOCK8-AS1, RPS3AP6, PYGM, DFFB, CTD-2547L16.3, C1orf167, CH17-60O17.11, IGHVII-44-2D, PCDHA5, ZNF207, HERC2P8,
A1BG, HMCN2, CCDC24, ADGRF1, TCERG1L, DISP2, MRLN, LRRC56, RPL3P2, KCNH6, HCAR1, PSPN, FBXO48, ZIK1P1, LRRC36, GALR1, RND1, GRHL1, BCAS4, FRG2, MIR9-1HG, TERB1, ATCAY, GPR83, BSND
